# Homologous wasting disease

Organism: Homo sapiens
Source: Enrichr library Rare Diseases GeneRIF Gene Lists
Set type: genes associated with a disease
Resource: https://www.ncbi.nlm.nih.gov/gene/about-generif

Genes (134):
ABCB1, AIF1, AKAP13, ANGPT2, ARHGAP45, BCL2A1, BMI1, CALCA, CCL2, CCL5, CCR5, CCR7, CCR9, CD14, CD274, CD28, CD4, CD86, CD8A, CHI3L1, CLEC7A, CRP, CSF3, CTLA4, CXCL10,
CXCL9, CXCR3, F3, FAS, FASLG, FCGR3A, FOXP3, FTL, GSTA1, GSTM1, GSTP1, GSTT1, GZMB, HAVCR2, HLA-A, HLA-B, HLA-C, HLA-DPB1, HLA-DQB1, HLA-DRB1, HLA-E, HLA-G, HMGB1, HMHB1, HPSE,
ICAM1, ICOS, IDO1, IFNG, IL10, IL10RB, IL15, IL17A, IL18, IL1A, IL1B, IL1RN, IL2, IL21, IL23R, IL2RA, IL33R, IL4, IL6, IL7, IL7R, KIR2DL1, KIR2DL2, KIR2DL3, KIR2DL4,
KIR2DL5A, KIR2DP1, KIR2DS1, KIR2DS2, KIR2DS3, KIR2DS4, KIR2DS5, KIR3DL1, KIR3DL2, KIR3DL3, KIR3DP1, KIR3DS1, KLRC1, KLRD1, KLRK1, LCT, LGALS1, LTA, MADCAM1, MBL2, MICA, MIR155, MMP9, MTHFR, MYO1G,
NCAM1, NOD2, PDCD1, PECAM1, PI3, PTK2B, PTPN22, PTX3, PUM3, REG3A, S100A8, S100A9, SELL, SERPINA1, SERPINE1, SMAD3, STAT1, STAT3, TBX21, TGFB1, THBD, TLR4, TLR9, TNF, TNFRSF1A,
TNFRSF1B, TNFRSF9, TNFSF10, TNFSF13B, TRA, TRB, UGT2B17, VDR, VEGFA
